# isopentenyl phosphate kinase activity

Organism: Dictyostelium discoideum
Source: Gene Ontology annotations
Aspect: molecular function
Evidence codes: IBA biological aspect of ancestor; IEA electronic annotation

Catalysis of the reaction: isopentenyl phosphate(2-) + ATP(4-) = isopentenyl diphosphate(3-) + ADP(3-).

Genes annotated directly (1):
- DDB_G0288029 (amino acid kinase): enables, IEA; IBA

Identifier: GO:0102043
Parent terms: is a phosphotransferase activity, phosphate group as acceptor
